isotype switching to IgG isotypes
Gallus gallus, Gene Ontology annotations

The switching of activated B cells from IgM biosynthesis to biosynthesis of an IgG isotype, accomplished through a recombination process involving an intrachromosomal deletion between switch regions that reside 5' of the IgM and one of the IgG constant region gene segments in the immunoglobulin heavy chain locus.

Identifier: GO:0048291
Synonyms: class switching to IgG isotypes; isotype switch recombination to IgG isotypes
Parent terms: is a isotype switching
Aspect: biological process
Evidence codes: IEA electronic annotation

Genes annotated directly (1):
- HSPD1 (heat shock protein family D (Hsp60) member 1): involved in, IEA
